Organism: Mus musculus
Source: MSigDB 2026.2.Mm, GO biological process

Members (18):
- 4933405O20Rik (RIKEN cDNA 4933405O20 gene)
- Acacb (acetyl-Coenzyme A carboxylase beta)
- Acly (ATP citrate lyase)
- Aco1 (aconitase 1)
- Aco2 (aconitase 2, mitochondrial)
- Akt1 (Akt serine/threonine kinase 1)
- Cs (citrate synthase)
- Csl (citrate synthase like)
- Ep300 (E1A binding protein p300)
- Glud1 (glutamate dehydrogenase 1)
- Idh1 (isocitrate dehydrogenase 1 (NADP+), soluble)
- Idh2 (isocitrate dehydrogenase 2 (NADP+), mitochondrial)
- Idh3a (isocitrate dehydrogenase 3 (NAD+) alpha)
- Idh3b (isocitrate dehydrogenase 3 (NAD+) beta)
- Idh3g (isocitrate dehydrogenase 3 (NAD+), gamma)
- Pck1 (phosphoenolpyruvate carboxykinase 1, cytosolic)
- Sirt1 (sirtuin 1)
- Sirt4 (sirtuin 4)

Gene set: GOBP_TRICARBOXYLIC_ACID_METABOLIC_PROCESS
tricarboxylic acid metabolic process
Exact source: GO:0072350
